path curvature increased WBPhenotype:0002336
Caenorhabditis elegans, WormEnrichr library Phenotypes WormBase 2018

Set type: genes associated with a phenotype

Genes (97):
unc-98, unc-68, unc-89, 21ur-8078, unc-37, 21ur-2262, ins-27, 21ur-4646, unc-76, dpy-20, egl-24, F54E4.4, egl-49, egl-27, unc-16, unc-14, egl-6, unc-101, 21ur-14100, 21ur-5158, nlp-3, unc-4, unc-42, unc-108, unc-69,
tyra-2, egl-19, acc-4, unc-116, sma-2, dop-4, unc-40, ins-18, snf-5, lev-1, npr-12, egg-5, unc-8, egl-14, nlp-1, unc-2, pcca-1, egl-20, unc-122, cat-4, unc-34, acr-14, flr-1, egl-31, 21ur-7268,
unc-79, asic-1, egl-10, mec-10, rab-3, egl-28, unc-63, ins-25, unc-55, 21ur-4260, unc-38, trpa-2, C38D9.2, npr-20, unc-115, unc-77, jnk-1, nca-2, unc-44, unc-18, unc-30, sma-3, T14B1.1, unc-104, srp-8,
unc-60, egl-11, acd-5, egl-5, egl-50, vab-7, unc-3, egl-18, egl-17, npr-9, hcf-1, egl-7, ins-28, ins-4, unc-1, unc-31, egl-15, unc-75, sem-4, npr-10, unc-80, gly-2
